M15.15
Homo sapiens, BloodGen3 blood transcription modules

Module aggregate: A6
Method: co-expression across 16 blood transcriptome conditions

Genes (46):
ARRDC2, ASCC1, ASCL2, BRPF3, CAST, CCS, CERS5, CTC1, DDX55, DGKQ, DOK2, FKBP3, FLAD1, GCN1, IDH2, IKBKB, INPP1, INTS1, IRF3, JADE1, LHPP, LOC440354, MAIP1, MS4A7, MYDGF,
NMRAL1, NPIPB15, NRROS, NUDT16L1, PIGF, PPP1R7, RHOC, RPN2, RTCB, SGK3, SRSF11, SUPT5H, TAGAP, TRAPPC11, TRAPPC6B, TRIM68, TSR2, UQCR10, ZMIZ2, ZNF671, ZSWIM1
